# Toenail dysplasia

Organism: Homo sapiens
Source: Human Phenotype Ontology gene annotations

An abnormality of the development of the toenails.

Genes with this phenotype in their diseases (14):
- TP63 (tumor protein p63): ADULT syndrome (ORPHA:978, very frequent)
- VEGFC (vascular endothelial growth factor C): lymphatic malformation 4 (OMIM:615907)
- CTNNB1 (catenin beta 1): Acrofacial dysostosis, Weyers type (ORPHA:952, very frequent)
- BMP2 (bone morphogenetic protein 2): short stature, facial dysmorphism, and skeletal anomalies with or without cardiac anomalies 1 (OMIM:617877, 3/11)
- TBC1D24 (TBC1 domain family member 24): DOORS syndrome (ORPHA:79500, very frequent)
- EOGT (EGF domain specific O-linked N-acetylglucosamine transferase): Adams-Oliver syndrome 4 (OMIM:615297, 2/5)
- TAF1 (TATA-box binding protein associated factor 1): intellectual developmental disorder, X-linked, syndromic 33 (OMIM:300966, 4/9)
- BHLHA9 (basic helix-loop-helix family member a9): Camptosynpolydactyly, complex (OMIM:607539, 1/1)
- FLT4 (fms related receptor tyrosine kinase 4): Milroy disease (ORPHA:79452, frequent)
- EVC2 (EvC ciliary complex subunit 2): Acrofacial dysostosis, Weyers type (ORPHA:952, very frequent)
- SHANK3 (SH3 and multiple ankyrin repeat domains 3): Phelan-McDermid syndrome (OMIM:606232)
- ATP6V1B2 (ATPase H+ transporting V1 subunit B2): DOORS syndrome (ORPHA:79500, very frequent)
- EVC (EvC ciliary complex subunit 1): Acrofacial dysostosis, Weyers type (ORPHA:952, very frequent)
- LMX1B (LIM homeobox transcription factor 1 beta): Nail-patella syndrome (ORPHA:2614, occasional)

Identifier: HP:0100797
Synonyms: Abnormal toenail development; Dysplastic toenails
Parent terms: is a Nail dysplasia; is a Abnormal toenail morphology
